Organism: Homo sapiens
Source: Enrichr library PFOCR Pathways 2023
Set type: genes read from a pathway figure of a published paper
Resource: https://pfocr.wikipathways.org/

Genes (37):
APC, APC2, AXIN1, BIRC5, BMP7, BMPR2, CCN2, CCND1, CCND2, CLOCK, CRY1, CRY2, CSNK1E, DLG1, FZD1, FZD10, FZD2, FZD3, GLI2, LATS1, MYC, NR1D1, NR1D2, PALS1, PER1,
PER2, PER3, PPP1CA, PPP1CB, PPP2CA, PPP2R1A, PPP2R2B, SCRIB, TEAD1, TGFB1, TGFBR1, YWHAG

Gene list: PMC6435474 F4
Study: PMC6435474
